# normal mitochondrial morphology

Organism: Schizosaccharomyces pombe
Source: PomBase single-locus phenotype annotations

A physical cellular phenotype observed in the vegetative growth phase of the life cycle in which the size, shape, or structure of the mitochondrion is normal (i.e. indistinguishable from wild type).

Genes whose perturbation gives this phenotype (17):
- pmk1 (MAP kinase Pmk1): pmk1delta (deletion, microscopy) PMID:20655879
- ppr3 (PPR repeat-containing protein Ppr3): ppr3-664 (partial_amino_acid_deletion, Not assayed or wild type, microscopy) PMID:33823662
- cbs2 (protein kinase activator): cbs2delta (deletion, microscopy) PMID:31562247
- ssp2 (AMP-activated serine/threonine-protein kinase catalytic subunit Ssp2): ssp2delta (deletion, microscopy) PMID:31562247
- mdm31 (protein Mdm31): mdm31delta (deletion, cell growth assay) PMID:25483891
- pka1 (cAMP-dependent protein kinase catalytic subunit Pka1): pka1delta (deletion, microscopy) PMID:20655879
- amk2 (serine/threonine protein kinase AMPK (beta) regulatory subunit Amk2): amk2delta (deletion, microscopy) PMID:31562247
- emr1 (ermes regulator Emr1): emr1deltaN (partial_amino_acid_deletion, Not assayed or wild type, microscopy) PMID:33483504
- mrp17 (mitochondrial 37S ribosomal protein bS6m): mrp17-810 (amino_acid_mutation, Not assayed or wild type, microscopy) PMID:33823662
- yta4 (ATPase Msp1): yta4(EQ) (amino_acid_mutation, Not assayed or wild type, microscopy) PMID:37590302; yta4(AA) (amino_acid_mutation, Not assayed or wild type, microscopy) PMID:37590302
- sty1 (mitogen-activated protein kinase Sty1): sty1delta (deletion, microscopy) PMID:20655879
- trz2 (3'-tRNA-processing endonuclease Trz2): trz2-1 (amino_acid_mutation, Not assayed or wild type, microscopy) PMID:33823662
- msp1 (dynamin family GTPase Msp1): msp1deltaMIS (partial_amino_acid_deletion, Overexpression, microscopy) PMID:15710398
- cem1 (3-oxoacyl-): cem1-424 (amino_acid_mutation, Not assayed or wild type, microscopy) PMID:33823662
- bot1 (mitochondrial ribosomal protein subunit S45): bot1+ (wild_type, Overexpression, microscopy) PMID:18245278
- mrp4 (mitochondrial 37S ribosomal protein uS2m): mrp4-77 (amino_acid_mutation, Not assayed or wild type, microscopy) PMID:33823662
- vrs2 (valine--tRNA (Val) ligase Vrs2/Vas2): vrs2-642 (partial_amino_acid_deletion, Not assayed or wild type, microscopy) PMID:33823662

Further genes annotated to more specific terms (9):
atg44 dnm1 mmb1 nda3 phb2 ppr10 ppr4 ppr6 tea2

Identifier: FYPO:0003896
Synonyms: normal mitochondrial morphology during vegetative growth; normal mitochondrial tubular network morphology
Parent terms: is a normal mitochondrion
Child terms with annotated genes: normal mitochondrial volume (14)
